Organism: Homo sapiens
Source: miEAA, NPInter mature

microRNAs (6):
hsa-miR-16-1-3p, hsa-miR-18b-5p, hsa-miR-193b-3p, hsa-miR-551a, hsa-miR-551b-5p, hsa-miR-758-3p

microRNA set: THAP7
